Gene list: qki
Species: Homo sapiens
Database: Harmonizome dataset GeneRIF Biological Term Annotations
Description: QKI, KH domain containing, RNA binding. The protein encoded by this gene is an RNA-binding protein that regulates pre-mRNA splicing, export of mRNAs from the nucleus, protein translation, and mRNA stability. The encoded protein is involved in myelinization and oligodendrocyte differentiation and may play a role in schizophrenia. Multiple transcript variants encoding different isoforms have been found for this gene. [provided by RefSeq, Jul 2014] (NCBI Entrez Gene Database, 9444)
Set type: biological term
Association: gene-biological term associations from literature-supported statements describing functions of genes
Measurement: association by literature curation

Genes (6):
E2F1 GFAP MACROH2A1 MIR20A QKI WDR1
